Organism: Homo sapiens
Source: Human Phenotype Ontology gene annotations

Genes with this phenotype in their diseases (4):
- SLC25A46 (solute carrier family 25 member 46): neuropathy, hereditary motor and sensory, type 6B (OMIM:616505, 1/6)
- LONP1 (lon peptidase 1, mitochondrial): Pyruvate dehydrogenase E1-alpha deficiency (ORPHA:79243, occasional)
- PDHA1 (pyruvate dehydrogenase E1 subunit alpha 1): Pyruvate dehydrogenase E1-alpha deficiency (ORPHA:79243, occasional)
- PLA2G6 (phospholipase A2 group VI): PLA2G6-related neurodegeneration, infantile-onset (ORPHA:35069, frequent)

Phenotype: Cerebellar gliosis
Focal proliferation of glial cells in the cerebellum.
Identifier: HP:0012698
Parent terms: is a Abnormal cerebellum morphology; is a Gliosis
